Organism: Mus musculus
Source: TransmiR v3, literature

Activated microRNAs (1):
- mmu-mir-196b: PMID 26141604

Transcription factor: Hoxd13 (homeobox D13)
